Organism: Bos taurus
Source: Gene Ontology annotations
Aspect: molecular function
Evidence codes: IBA biological aspect of ancestor; IEA electronic annotation

Genes annotated directly (4):
- MAP4K5: enables, IEA; IBA
- MAP4K1: enables, IEA
- MAP4K3: enables, IEA; IBA
- MAP4K2: enables, IEA; IBA

GO term: MAP kinase kinase kinase kinase activity
Catalysis of the phosphorylation of serine and threonine residues in a mitogen-activated protein kinase kinase kinase (MAPKKK), resulting in activation of MAPKKK. MAPKKK signaling pathways relay, amplify and integrate signals from the plasma membrane to the nucleus in response to a diverse range of extracellular stimuli.
Identifier: GO:0008349
Synonyms: MAP4K activity; MAPKKKK
Parent terms: is a protein serine/threonine kinase activity
